Gene set: PCLO
Species: Homo sapiens
Database: Harmonizome dataset Pathway Commons Protein-Protein Interactions
Description: piccolo presynaptic cytomatrix protein. The protein encoded by this gene is part of the presynaptic cytoskeletal matrix, which is involved in establishing active synaptic zones and in synaptic vesicle trafficking. Variations in this gene have been associated with bipolar disorder and major depressive disorder. Two transcript variants encoding different isoforms have been found for this gene. [provided by RefSeq, Nov 2011] (NCBI Entrez Gene Database, 27445)
Link: http://www.ncbi.nlm.nih.gov/gene/27445
Set type: interacting protein
Association: protein-protein associations from low-throughput or high-throughput protein-protein interaction data
Measurement: association by data aggregation

Genes (213):
EPB41L4A, DRAP1, HSPA5, NRF1, NUP98, CEP72, RPS28, KRT9, GPAM, DEXI, C1orf35, PSMD4, PPP2R3B, GPD2, SMARCA1, TRIM28, NUMA1, RPL39L, RAD51AP1, NOC2L, NOP16, NOL7, PMM1, CSNK2A2, PRKDC,
DENND6B, EHHADH, ANAPC15, RPS27L, STT3A, PGAP1, TMEM252, SPANXN4, CLASP1, ATAD3A, CCNB3, RFC1, ATP1A1, SLC2A1, DOCK8, AKAP8, RPL29, INTS5, NOLC1, EEF1A1, POLB, SCD, CTNNA1, VCY, NAT10,
SPC24, ITGB1, MAPKAPK5, FGF12, RAB13, EIF1AY, IMPA1, ELOF1, LBR, NPLOC4, UBA52, AURKA, AHCTF1, GIT2, TFRC, POLG, KDM4D, PPARG, ADGRF5, SUPT16H, HSPA6, CTNNB1, RABEPK, KANSL2, NUP205,
MSH6, SART3, NCAPG, TRRAP, MATR3, CTTN, OTUD6B, HADHA, CCNG1, KRT14, SRSF9, SPRR4, TNXB, INTS6, ERC2, CCDC28A, WDR5, HNRNPU, RPL23A, TCF7L2, HYCC2, ZNF239, HMGN3, RPS3, LRPPRC,
SHOC2, DYNC1I1, TECR, TBC1D22B, ATP2A2, SMPD4, NOPCHAP1, TERF1, KRT1, SLC25A4, HMGB2, ZBED4, PDAP1, NOTCH3, MYO1B, DNAJC8, XRCC6, GCC1, XRCC5, NUCLEOLIN, E2F3, CNOT8, TMA7, HLTF, C8orf33,
GIT1, UBD, SRP19, SFMBT1, SLC25A6, LMNA, AGPAT5, DUX3, DHX9, MSL3, SUN2, GARIN6, TRIM44, WRN, EBAG9, SLAIN2, CEBPZ, IMMT, ENOX2, NUP93, SLC25A10, VRK1, SRSF5, RB1, EFTUD2,
KAT2A, MSH2, HRAS, IPPK, PARP1, ZNF300, SP1, L3MBTL3, KLF3, RBSN, AFG3L2, CLIP4, ASXL1, MYBBP1A, RHOT1, SLC16A3, MAPKAPK3, MAP2, RHOT2, FOS, RPL30, HSPA9, ACADS, DDX41, ZNF148,
TCERG1, IFRD2, NDUFS1, GTPBP2, DHCR7, SPACA9, TMEM33, ZC3H11A, CPT1A, PIN4, DDX55, DHX33, INTS3, HELLS, KDM1A, DDB1, SLC25A3, SLC27A4, AMMECR1L, CYREN, CALU, UBE2S, GLIPR2, SEC61A1, SLC25A5,
MYO6, CCDC9, NCBP3, NR4A1, ALB, MYO1C, RPL22, DDX21, PRR15, TTLL7, ALPI, SERTAD1, TRIM23
